GO term: phosphoenolpyruvate-dependent mannosylglycerate phosphotransferase system
Species: Escherichia coli K-12
Database: Gene Ontology annotations
Description: A phosphoenolpyruvate-dependent sugar phosphotransferase transport specific for mammosylglycerate.
Identifier: GO:0051476
Parent terms: is a phosphoenolpyruvate-dependent sugar phosphotransferase system; is a glycoside transport; is a carboxylic acid transmembrane transport
Aspect: biological process
Evidence codes: IDA direct assay; IEP expression pattern; IMP mutant phenotype

Genes annotated directly (1):
- mngA (2-O-alpha-mannosyl-D-glycerate specific PTS enzyme II): acts upstream of or within, IDA PMID:14645248; IEP PMID:14645248; IMP PMID:14645248
